# cell surface receptor signaling pathway via STAT

Organism: Xenopus laevis
Source: Gene Ontology annotations
Aspect: biological process
Evidence codes: IEA electronic annotation; ISS sequence or structural similarity

An intracellular signal transduction process in which STAT proteins (Signal Transducers and Activators of Transcription) convey a signal to trigger a change in the activity or state of a cell. The STAT cascade begins with receptor activation followed by activation of STAT proteins by kinases. It proceeds through STA dimerization and subsequent nuclear translocation of STAT proteins, and ends with regulation of target gene expression by STAT proteins.

Genes annotated directly (4):
- clcf1.L (cardiotrophin- ike cytokine factor 1 L homeolog): acts upstream of or within, IEA
- clcf1.S (cardiotrophin like cytokine factor 1 S homeolog): acts upstream of or within, IEA
- stat3.2.L (signal transducer and activator of transcription 3, gene 2 L homeolog): acts upstream of or within, ISS
- stat3.L (signal transducer and activator of transcription 3 gene 1 L homeolog): acts upstream of or within, ISS

Further genes annotated to more specific terms (12):
ifnl2.L, stat1.L, jak1.S, tyk2.L, ifnl1.S, stat1.S, ifnl4.L, ifnl5.L, jak2.L, ifnl9.L, jak1.L, stat4.L

Identifier: GO:0097696
Synonyms: kinase activated-STAT cascade; kinase-STAT cascade; receptor signaling pathway via STAT; STAT signalling pathway
Parent terms: is a cell surface receptor signaling pathway
Child terms with annotated genes: cell surface receptor signaling pathway via JAK-STAT (12)
